Organism: Homo sapiens
Source: miEAA, miRTarBase mature

microRNAs (1):
- hsa-miR-615-3p

microRNA set: SHKBP1
